# NHLH1 (nescient helix-loop-helix 1)

Organism: Homo sapiens
Source: ChEA3 tissue library, brain
Content: genes co-expressed with the factor in samples of this tissue

Co-expressed genes (300):
CHRNA1, PPP1R17, NEUROD4, NTRK1, GPR142, EBF1, DLL3, INSM1, CHRNA3, AFAP1, NEUROG1, SPON2, NHLH2, PCBP4, DISP3, MFNG, TAGLN3, BHLHE23, GMIP, EBF3, VWFP1, XKR7, IGFBPL1, MBD3L2, MLLT11,
KLHL35, REM2, DCC, RBM46, LZTS1, SSTR2, OR52K2, CDKN1C, TPTE2P4, MICAL1, CHST8, ELAVL4, FNDC5, ELAVL3, SHOX2, PHF21B, CSPG4P3Y, EYA2, CBFA2T2, TUBB3, DBN1, RP11-321E2.10, CBLB, SLC44A3, DRD2,
HES6, GPRIN3, GLRX, SHD, GRM2, EBF2, AC116050.1, BTBD17, OR13H1, SSU72L5, SRRM4, CD24, NKAIN4, TMEM169, RP11-304C16.3, TUBB2B, CILP2, JPT1, TP53I11, THSD7A, NKAIN1, LIMD2, UNCX, GPC2, DPYSL4,
EPS8L1, RHOU, GOLGA6L16P, CH17-164J11.1, RP11-304C16.2, EPB41, SIT1, HRC, DEFB115, ROBO1, MYT1, NREP, CASP3, CRMP1, PLXNA3, HTR3A, ZFTA, RP11-546B8.6, P2RX3, GADD45G, TFAP2B, NUMBL, ONECUT2, ST18, BCL7A,
ACLY, SCRT2, P2RX1, TLX3, BHMT, RBP1, CSPG4P4Y, TLE1, TFAP2A, ACTG1, ASIC1, TRBV6-8, TRAF4, RP11-91J3.1, ARL4D, GCK, GSE1, PRDX1, TUBA1A, EZR, TCP10L, CORO7, GABARAPL3, DACH1, INA,
RP11-432M8.11, MAP6, SSBP3, NOVA2, PTH, RCOR2, CARS1P2, RP11-432M8.17, FSCN1, AC006328.1, AC012005.2, DYNLT4, ACSF2, KLF7, C19orf48P, POU4F3, STBD1, ATP6V1G1, DNM1P24, RHBDL3, ARK2C, KDM6B, CHD7, DRAXIN, KCNH2,
GAS2L1P1, TNFRSF19, GDAP1L1, GFRA1, RTN4RL2, PKDCC, SNN, SH3BGRL3, ADGRG1, RARRES2P2, COX6CP3, MAFA, EVX1, CBFA2T3, TRIM43, HBD, WFIKKN1, ANKRD62P1, TACC2, JUP, INSM2, MAB21L1, MKRN6P, MYCL, THSD7B,
PLK3, CRABP1, ARSF, SUSD6, LHX5, VAV2, PRSS12, TSG101, LHX9, CYTH2, DNAJB5, SNHG32, LIN28B, DLL4, TRIM62, NGFR, H3-3A, PHB1P13, NEUROD1, AF165138.7, MEX3B, CSH1, RNF24, RGMB, SSTR5,
RP11-321E2.13, PCDHB2, NEFM, AFDN, CFAP298, MTMR6, MAPK8, MARCKSL1, RP11-182E14.1, PMEL, SLC17A6, SOX11, KDM1A, SMARCA4, ABCA5, TUBB, MDGA1, OR8K1, IL32, C14orf132, PHC2, KDM5B, PHLDA1, LBX1, CLEC4G,
HOXB2, PPP1R18, FGF4, HEPACAM2, CYP2D7, C11orf96, TRBV6-1, CCDC50, RAB26, CHD4, GAA, DDAH2, FNBP1L, ARID3B, GREM2, POU3F1, NOL4L, ISL2, RP11-366M4.14, PELI2, RGS10, SLCO5A1, THBS3, CRACD, SIM1,
TMSB4X, HDAC2, RP5-875H3.2, RP11-1E11.2, CCER2, LPAR2, SPATA31E1, SSU72L4, PDPN, PCDHGB6, CADM1, ASB2, PHOX2B, C19orf67, TMEM107, GS1-388B5.3, CHMP1B, EOMES, SEMA6A, MBD3L3, NONO, LHX1, SVBP, RP5-862P8.3, MIDN,
TBC1D16, CSNK1E, PTX4, TRIM43B, PPP1R1A, EIF4G2, ZNF877P, TMC5, AC008522.1, ALPG, TRBV7-2, MEX3A, ELAVL2, MIB1, KRT8P5, SLC39A6, TMSB10, ROBO3, MAGED4, POU2F2, RPAIN, PCDHB15, PKIA, AC105443.2, PIK3R3
